Organism: Arabidopsis thaliana
Source: Gene Ontology annotations
Aspect: biological process
Evidence codes: IBA biological aspect of ancestor; IDA direct assay; IEA electronic annotation; IGI genetic interaction; IMP mutant phenotype

Genes annotated directly (11):
- AGO1 (Stabilizer of iron transporter SufD / Polynucleotidyl transferase): acts upstream of or within, IDA PMID:17158744
- AGO5 (Argonaute family protein): acts upstream of or within, IGI with AGO2 PMID:26023161
- DCL1 (dicer-like 1): acts upstream of or within, IMP PMID:17090584 | involved in, IEA
- DCL2 (dicer-like 2): involved in, IEA
- DCL4 (dicer-like 4): acts upstream of or within, IGI with RDR6, HEN1 PMID:17090584 | involved in, IEA
- DRB4 (double-stranded-RNA-binding protein 4): involved in, IMP PMID:18799732
- HEN1 (double-stranded RNA binding protein-related / DsRBD protein-like protein): acts upstream of or within, IMP PMID:17090584
- RDR6 (RNA-dependent RNA polymerase 6): acts upstream of or within, IMP PMID:17090584
- RH20 (DEA(D/H)-box RNA helicase family protein): involved in, IMP PMID:38971466
- SDE3 (P-loop containing nucleoside triphosphate hydrolases superfamily protein): acts upstream of or within, IMP PMID:11296239
- SGS3 (XS domain-containing protein / XS zinc finger domain-containing protein-like protein): acts upstream of or within, IMP PMID:10850495 | involved in, IBA

Further genes annotated to more specific terms (1):
- DCL3 (dicer-like 3)

GO term: RNAi-mediated antiviral immune response
A post-transcriptional gene silencing pathway mediated by the action of regulatory RNAs that protects against foreign organism invasion by restricting viral replication and dissemination.
Identifier: GO:0009616
Synonyms: RNAi-mediated antiviral immunity; virus induced gene silencing; virus-induced gene silencing; virus-induced PTGS
Parent terms: is a regulatory ncRNA-mediated post-transcriptional gene silencing; is a innate immune response; is a defense response to virus
Child terms with annotated genes: RNAi-mediated antiviral immunity against RNA virus (3)
